Organism: Homo sapiens
Source: Enrichr library DisGeNET
Set type: genes associated with a disease
Resource: https://www.disgenet.org

Genes (23):
SPINK1 PRSS1 PTF1A ACOX2 EIF2AK3 AKR1D1 PNLIP COX4I2 SBDS TJP2 BAAT SHPK SLC10A2 PTRH2 CLMP SAR1B LBR ANTXR2 HSD3B7 EPHX1 LIPA CYP7B1 PEX12

Gene set: Steatorrhea
